Organism: Danio rerio
Source: Alliance of Genome Resources disease annotations
Evidence codes: IEA electronic annotation

Associated genes (3):
- tnpo1 (transportin 1): implicated via orthology, IEA based on Tnpo (Dme)
- tnpo2a (transportin 2a): implicated via orthology, IEA based on TNPO2 (Hsa), Tnpo (Dme)
- tnpo2b (transportin 2b): implicated via orthology, IEA based on TNPO2 (Hsa), Tnpo (Dme)

Disease: intellectual developmental disorder with hypotonia, impaired speech, and dysmorphic facies
An autosomal dominant intellectual developmental disorder that is characterized by global developmental delay with impaired intellectual development and poor or absent speech, hypotonia, ophthalmologic abnormalities, and nonspecific dysmorphic features, and that has material basis in heterozygous mutation in the TNPO2 gene on chromosome 19p13.
Identifier: DOID:0081262
Synonyms: IDDHISD; TNPO2-related condition
Parent terms: is a autosomal dominant intellectual developmental disorder; is a Facies; is a Language Development Disorders; is a Muscle Hypotonia
